Organism: Homo sapiens
Source: Enrichr library ProteomicsDB 2020
Set type: proteins with high abundance in a cell line or tissue by mass spectrometry
Resource: https://www.proteomicsdb.org/

Genes (284):
METTL1, KRT79, TOR1AIP2, EEF1G, PLIN3, NEB, CAPN2, NDEL1, TTC31, STOML2, NPC1L1, SCFD1, MAN2A1, EPC1, TUBA4A, HEATR3, TNRC18, PLOD2, EI24, CHP1, DNAJB4, SLC25A3, TMX1, ANP32E, NME2,
LRRC20, BRCA2, ADAT1, CBR1, TXNRD1, EPG5, CSPP1, TGM2, TRIP13, MGAT2, PHF12, EXO1, LRPPRC, NELFB, GTF2IRD1, NUP155, CLDN1, AHNAK2, VDAC2, UPP1, CFL2, HUS1, APRT, ATL3, MYO1C,
ASPH, RAB1B, POP1, CISD3, RTN1, TIMM50, TOR1B, TMEM33, FDPS, TAB3, TUBB3, RAB11B, PTGR1, MYOF, MSH5, DERL2, PARP16, PVR, PIGT, PLEKHG4, GOT2, SRXN1, ISG15, DDOST, USP40,
EPHX1, CYB5B, TTC21B, ZFYVE27, LYST, AHDC1, COX5A, HEATR5A, PEX13, VAMP3, SFN, DMAC2L, TBC1D8B, ACOT13, DOLK, TPM3, TDRKH, RGL2, CYB5R3, NPC1, MFF, PTPRF, PNMA2, EEF1A2, MPP2,
DGKH, HIBADH, DPYSL2, ALDH1A2, COXFA4L3, ALKBH7, TPCN1, BCAM, SUMO2, ZNF292, TKT, AAAS, FCER1G, SDHAF2, LARP6, RAB3B, S100A10, ZBTB2, RPN2, ANXA3, FAM177A1, NCEH1, NCLN, UAP1, LACTB2,
C9orf40, CCDC88C, THEM4, CASZ1, NQO1, COX8A, BCL2L13, CPD, MXRA7, SSBP1, TIMM17A, KRT18, POLI, LSM5, KCTD9, IER3IP1, RNF5, CEP152, MANSC1, TMEM14C, DUSP23, CS, KDELR3, CERS2, HINT2,
RAB10, KRT19, STRN3, SGPL1, NNMT, TRERF1, TRAM1, HGFAC, TMEM259, SNX14, ITGA3, ACADVL, DESI2, ASPDH, VAPA, ESYT1, EPS8L2, ICAM1, GALNT2, RDH11, NUBPL, GCLC, LATS1, RHPN2, SREBF2,
CTNNAL1, PYGL, SLC25A6, DOLPP1, EVI5, FBXO11, AP4S1, SPRYD7, CNEP1R1, PSENEN, KRT7, EMP3, ABCD4, CCDC102A, CPAP, FLNB, SIK2, RAB14, ORMDL2, ARHGAP39, DHRSX, PROCR, NAP1L1, GSTT1, LMTK2,
FAAP100, MGST1, NAMPT, PHF21A, EFHD2, EBAG9, BCCIP, CBFA2T2, NCSTN, TMEM245, GLS, ITGB1, RAB34, KDELR2, STARD13, TNRC6C, KDM6A, DNLZ, PIGS, REEP3, ALDH3B1, AIFM2, WDR47, YIF1A, SDHD,
ARF6, TBX3, SENP8, ERO1A, MANSC4, LPCAT1, C9orf43, SLFN11, RIMOC1, MUC1, PTGES, SUPT6H, ATP10D, NEFM, TAGLN2, PLAU, BARD1, PTRH2, PYGM, NXN, ARHGAP5, DEPDC7, PSEN1, ITGB8, PDLIM2,
SENP6, CTTN, MPDU1, GPI, ATL2, FYCO1, TUSC3, L2HGDH, IFT140, RANBP6, TJP2, CBR3, CNTNAP1, SPA17, HPCAL1, CKB, DEGS1, GRPEL1, NUDT21, AXL, PPP2R3A, ADAM9, SUSD2, KHSRP, LETM1,
PLXNA2, SLC39A1, TOMM6, UGDH, REST, IL6ST, MTRF1, ANXA2, BCOR

Set: Prostate DU-145 BTO:0001332 P001745
